Anti-type VII collagen antibody
Homo sapiens, Human Phenotype Ontology gene annotations

The presence of autoantibodies (immunoglobulins) in the serum that react against collagen type VII.

Identifier: HP:4000031
Parent terms: is a Autoimmune antibody positivity

Genes with this phenotype in their diseases (1):
- DOCK11 (dedicator of cytokinesis 11): autoinflammatory disease, multisystem, with immune dysregulation, X-linked (OMIM:301109, 1/8)
